cystic echinococcosis
Mus musculus, Alliance of Genome Resources disease annotations

An echinococcosis that is caused by the larvae of Echinococcus granulosus. Hepatic involvement can result in abdominal pain, a mass in the hepatic area, and biliary duct obstruction. Pulmonary involvement can produce chest pain, cough, and hemoptysis. Rupture of the cysts produce fever, urticaria, eosinophilia, and anaphylactic shock, as well as cyst dissemination. Brain, bone, heart can also be infected.

Identifier: DOID:1495
Synonyms: echinococcus granulosus; echinococcus granulosus infection; echinococcus granulosus infection of lung; echinococcus granulosus infection of thyroid; echinococcus granulosus infectious disease; echinococcus granulosus infectious disease of liver
Parent terms: is a bone disease; is a heart disease; is a echinococcosis; is a liver disease; is a lung disease; is a brain disease
Evidence codes: IEA electronic annotation

Associated genes (6):
- H2-Eb2 (histocompatibility 2, class II antigen E beta2): implicated via orthology, IEA based on HLA-DRB1 (Hsa)
- Il4 (interleukin 4): marker via orthology, IEA based on IL4 (Hsa)
- Tlr4 (toll-like receptor 4): marker via orthology, IEA based on TLR4 (Hsa)
- Tlr2 (toll-like receptor 2): marker via orthology, IEA based on TLR2 (Hsa) | implicated via orthology, IEA based on TLR2 (Hsa)
- H2-Eb1 (histocompatibility 2, class II antigen E beta): implicated via orthology, IEA based on HLA-DRB1 (Hsa)
- H2-Ab1 (histocompatibility 2, class II antigen A, beta 1): implicated via orthology, IEA based on HLA-DQB1 (Hsa)
